Organism: Homo sapiens
Source: Probes & Drugs

Targets (4):
- PDE4A (phosphodiesterase 4A): biochemical pActivity 5.8
- PDE4B (phosphodiesterase 4B): biochemical pActivity 5.8
- PDE4C (phosphodiesterase 4C): biochemical pActivity 5.8
- PDE4D (phosphodiesterase 4D): biochemical pActivity 5.8

Compound: ICX5600103
